MP_PERINATAL_LETHALITY
Mus musculus, MSigDB 2026.2.Mm, Mammalian Phenotype Ontology

death anytime within the perinatal period (Mus: E18.5 through postnatal day 1)

Exact source: MP:0002081

Members (1128):
Dchs1, Bpnt2, Adtrp, Maf, Dnaaf4, Dll1, Oat, Arx, Hes7, Bub1b, F10, Gnao1, Gpc3, Tnrc6c, Gata2, Dlx6, Nkx2-5, Rpl38, Slc2a3, Pou3f1, Brca2, Crk, Cc2d1a, Chrna7, Tyrp1,
Mtm1, Elovl1, Pex10, Fgf9, Rabgef1, Wnt1, Gata4, Rraga, Gja1, Lpp, Lhx4, Abca1, Borcs7, Eya4, Map3k4, Mocos, Cyp1a2, Ltbp1, Wt1, Baiap2, Gli3, Fgfr3, Nrg1, Nlk, Pitpna,
Fgf3, Stub1, Foxb1, Pou2f2, Hspg2, Ntf3, Edn1, Dlx2, Pthlh, Pik3ca, Dusp16, Wnt9a, Cnn3, Crim1, Gas2l2, Kmt2c, Lox, Podxl, Hoxa1, Arnt2, Magel2, Hps1, Nabp2, Nubp1, Col11a1,
Thap11, Sox10, Sox11, Mir592, Cul7, Flnc, Hopx, Sh3pxd2a, Srsf10, T, Wnt9b, Sp3, Lss, Col27a1, Id2, Unc80, Pdgfra, Thra, Pptc7, Gucy1b1, Pitx1, Lrp4, Trp63, Alx4, Hoxa2,
Atp1a2, Hmox1, Hnrnpa3, Gigyf1, Nphs2, Morc3, Adamtsl2, Unc13a, Chrd, Tars1, Vsx2, Usp14, Tomm5, Hs2st1, Sim1, Stac3, Scyl2, Zbtb18, Epas1, Borcs5, Cycs, Cbfb, Npm1, Pdlim7, Ilf3,
Fbxo45, Gad1, Nr5a1, Gorab, Six3, Nipal4, Ezh2, Ppp1r15b, Nell1, Pomgnt2, mt-Rnr2, Ror1, Gpr4, Prop1, Tmem98, Hoxa5, Ret, Ttbk2, Grb10, Fmn1, Slc23a2, Ntrk2, Pitx2, Efemp2, Egr2,
Hes1, Cecr2, Pkdcc, Fzd2, Celf2, Zfpm1, Lmx1b, Runx3, Arid1a, Gli2, Efnb1, Tapt1, Hoxa3, Lrrc32, Itga6, Dnm2, Oca2, Maea, Rxrb, Kmt2e, Ube2w, Kirrel1, Plxnb2, Atg5, Foxc2,
Zeb1, Wiz, Pros1, Sall1, Mrtfb, Deaf1, B9d1, Myh10, Klf3, Wfdc2, Kdm5b, Asap1, Gnaq, Cyp7a1, Lbx1, Fgf18, Caprin1, Eef2, Kcnq2, Ppp2r5c, Ift80, En1, Ola1, Pip5k1c, Krt5,
Bmp1, Jam3, Tcof1, Cbx2, Gfra1, Gusb, Adnp, Gyg1, Crebbp, Rc3h1, Atg3, Gsc, Birc6, Fndc3b, Atf2, Smad7, Pygo2, Cacna1c, Kcnj13, Prdm16, Efnb2, Elovl4, Ripply2, Otx2, Xrcc2,
Foxi1, Rcn3, Kit, Nbea, Cald1, Mex3c, Phf21a, Pax3, Cebpg, Prkd1, Loxl3, Six1, Rax, Sp7, Topors, Gsx2, Tgm1, Plod2, Tshz3, Erbb2, Gabbr1, Apc, Man1a2, Spta1, Cbl,
Sppl3, Pds5a, Pex2, Mad2l1bp, Flvcr2, Lama4, Cntfr, Tnnt3, Ssr1, Celsr3, Dach1, Git1, Star, Dlg1, Gphn, Arl6, Mbd5, Lrp1, Atf4, Morf4l1, Mest, Lhx1, Eftud2, B4galt1, Krt1,
Shroom3, Scarb1, Rara, Rpl10a, Bmp4, Ednrb, Pou4f1, Acan, Ski, Anp32b, Wwtr1, Scn2a, Hapln1, Zswim8, Dio3, Flnb, Ptgs2, Grem1, Hand2, Lmnb1, Psap, Tmem38b, Sox2, Map1b, Rtl1,
Dgkd, Ebf3, Esrp1, Fkbp10, Itgav, Fbxw8, Met, Rfx4, Scn4a, Runx1, Chrna1, Ano6, Neurog1, Arid5b, Igf1r, Eif2s1, Myt1, Selenoi, Dis3l2, Ago2, Dnmt3b, Klhl41, Cep57, Jak1, Pax6,
Kdf1, Phc1, Gigyf2, Tcf4, Pts, Snai2, Tcf7l2, Ghr, Alk, Wdr11, Mesp2, Top2b, Tshz1, Tpt1, Ryr1, Daam1, Otud6b, Arrdc3, Clec16a, Fbxw7, Kmt2a, Dph1, Sod2, Mrap, Lama2,
Fgfrl1, Zfhx4, F2rl1, Sestd1, Slc23a1, Arl8b, Twist1, Vamp2, Slc5a3, Myf6, Dnah11, Gak, Kitl, Hey2, Snap25, Mnt, Trps1, Tbx1, Nuak1, Sox17, Psip1, Gga2, Sdccag8, Ybx1, Chat,
Trp53bp2, Flt4, Plxnd1, Kif1a, Dnase2a, Mylpf, Slc52a3, Bnc2, Igf2bp1, Khdrbs1, Ihh, Sec23b, Tfap2b, Myc, Vcan, Auts2, Impa1, Zfp423, Card10, Irf2bp2, Bub1, Nxn, Phox2b, Satb2, Fscn1,
Lamc1, Atg7, Sptb, Fzd3, Snx5, Sv2a, Kat6a, Kmt5b, Fuz, Ptger4, Sp4, Csad, Grip1, Nos3, Lpcat1, Ppil1, Npnt, Dhrs3, Neurog2, Kctd1, Rfng, Cnga2, Atoh1, Derl2, Gnb1,
Ptbp2, Ror2, Pdgfc, Robo3, Phactr4, Celsr1, Arhgap35, Ccn2, Sp8, Fkbp1a, Foxa2, Hdac2, Kdm6b, Lpl, Myo5b, Gga1, Parp6, Cacna1a, Jun, Nsd2, Osr2, Arid1b, Rps7, Tulp3, Wnt4,
Dnajb9, Ripply3, Olig3, Prokr2, Fxr1, Clp1, Col1a2, Gys1, Lmo4, Tbx22, Acvr1, Cpeb4, Bahcc1, Pdgfb, Fkrp, Specc1l, Cacna1s, Fkbp8, Arf6, Wdfy3, Grb2, Cux1, Scube1, Nfe2l1, Nr2f2,
Chmp1a, Arhgap5, Rere, Neurod1, Sil1, Elp1, Tmem94, Musk, Ehbp1l1, Kdm5a, Dpp9, Pth1r, Ccdc8, Cldn1, Ndst1, Chst14, Alx1, Gsk3b, Ggcx, Msx1, Sumo1, Igf2r, Rps21, Ptgs1, Il6st,
Tie1, Foxf1, Gata3, Pcgf2, F3, Shank3, Stmn2, Mybpc1, Adam22, Marcks, Cask, Gsx1, Recql4, Myog, Syne1, Disp1, Alx3, Pias4, Tlx3, Gata1, Zfx, P2ry4, Phf14, Hnrnpa1, Kras,
Zic2, Hdac8, Tulp4, Sh2b1, Trip11, Fen1, Actn4, Bcl11a, Dicer1, Gabrb3, Col4a1, Slc5a7, Fgf10, Zic5, Cers3, Gcm2, Ldb3, Oga, Hexim1, Slc38a2, Col12a1, Fmc1, Hmx1, Six2, Fbxo11,
Jarid2, Mbtd1, Lcp2, Cers1, Atg16l1, Lhx3, Ubl4a, Gja5, Ccp110, Abhd5, Pomc, Ttl, F7, Fus, Lats1, Slc4a2, Mapk1, Smad2, Fah, Mast1, Otx1, Dlx5, Hells, Polb, Kif7,
B3gnt5, Blmh, Ngly1, Robo2, Tfap2a, Prrx1, Arfgef1, Ssr3, Pkhd1, Mcm4, Mcph1, Ank1, Skor2, Zic1, Inhba, Lmnb2, Fstl1, Epha3, Clec1b, Phf20, Zfp148, Fat1, Sucla2, Slc7a1, Ep300,
Nup50, Cebpa, Mapk6, Atp2a2, Grid2, Hectd1, Dlk1, Twsg1, Bin1, Suco, Notum, Tnrc6b, Sox9, Zfp750, Egfr, Pex11b, Syk, Ift172, Emx2, Itgb4, Ndn, Lbr, Sox18, Kif5a, Rpgrip1l,
Col25a1, Madd, Insm1, Eid1, Nfe2, Cdk10, Grin2b, Tcf3, Cyfip2, Vezf1, Snrk, Gatad2b, Itgb1, Ranbp9, Htt, Zfp110, Traf2, Nr2f1, Sirt1, Fgf8, Kcnj2, Dact1, Slc6a9, Snapin, Grin1,
Abl1, Lgr4, Mia3, Ssbp2, Stk11, Myh11, Bloc1s2, Alox12b, Ripk1, Tcf7l1, Lgi4, Evc, Ank2, Th, Slc27a4, Hltf, Islr2, Creb3l2, Dscam, Atox1, Gpc6, Kdm1a, Orai1, Dvl2, Spink5,
Nphs1, Pds5b, Stxbp3, Sfn, Mks1, Crlf1, Atf5, Pik3r1, Cacnb1, Pou3f3, Dnah5, Nr4a2, Srsf5, Bbs4, Chrna4, Sulf2, Nedd4l, Gbx2, Rapsn, Lfng, Utf1, Ass1, Tgfb3, Tbx10, Sin3b,
Eya1, Gcn1, Lrp2, Uncx, Hspa5, Hlx, Fev, Mecom, Kmt2b, Pdpn, Igf1, Pnn, Sik3, Myt1l, Fos, Cadps, Rxra, Atp1a3, Nog, Adra2b, Stim1, Sftpb, Apaf1, Nkx2-1, Atp2a1,
Mllt3, Cldn5, Sgta, Evc2, Luzp1, Gt(ROSA)26Sor, Vax1, Nfat5, Zdhhc16, Smarcad1, Myf5, Wls, Cnbp, Col1a1, Mapk8ip3, Dand5, Arhgap1, Frem2, Bag6, Wnt11, Ntn1, Hoxb1, Ctnnb1, Ap3b1, Amotl1,
Aloxe3, Slc12a5, Pls3, Raf1, Rybp, Nfib, Rhot1, Actg1, Aldh1a3, Oxct1, Mymx, Qki, Kdm6a, Nkx3-2, Wdpcp, Foxm1, G3bp1, Hand2os1, Mcm3, Camsap1, Cyp26b1, Llgl1, Clptm1l, Mgrn1, Itgb3,
Adgra2, Kif21a, Isl2, Serpinc1, Pnpla1, Hic1, Pias1, Atp23, Ackr3, Fgfr1, Cebpb, Spin1, Map3k12, Cyld, Chst11, Mafb, Foxp2, Dkk1, Dcc, Mycn, Cilk1, Mta2, Stk40, Creb5, Ntrk3,
Cluh, Pfn1, Gnas, Dok7, Carm1, St14, Agrn, Magi2, Hoxb3, Ctcf, Scn9a, Itga3, Gm26878, Ift27, Smarcc2, Slc18a3, Hoxb4, Lpar1, Tnip1, Dbh, Eif4e2, Naxd, Pkp1, Spag17, Rln1,
Nodal, Rarres1, Kif20b, Lifr, Pip4k2b, Tacc3, Cyp11a1, Gtf2a1, Cep135, Rnaseh2b, Pbx3, Gdf11, Lrp6, Krt16, Hmgb1, Bmpr2, Hbegf, Itpa, Casp3, Spi1, Azin1, Ascl1, Mmut, Atp6ap1, Sc5d,
Tmem132a, Sh2d3c, Sepsecs, Zbtb20, F2, Scnn1a, Mir127, Gba1, Ccn1, Dmrt2, Tubb3, Cxcr4, Adamts1, Rap1b, Slc18a2, Slc32a1, Slc17a6, Zfand5, Neo1, Vegfa, Tbx15, Lamb3, Acvr2a, Tmem67, Nkx6-1,
Ppme1, Cxcl14, Ngfr, Ift25, Fshr, Hpgd, Sema3c, Runx2, Matr3, Pot1b, Ptprs, Rb1, Rnaseh2a, Chuk, Phf13, Ifitm5, Pex7, Hip1, Slc35d1, Gabra1, Ptf1a, Atg9a, Sox5, Dhcr7, Hoxb2,
Sall3, Card14, Gls, Ciapin1, Gga3, Map6, Pex13, Hhat, Irx1, Pdgfrb, Znrf3, Ehd1, Spop, Rnf213, Ahdc1, Nsdhl, Csf2, Jag2, Abca3, Wnt7b, Slit2, Smoc1, Ryk, Psen1, Traf6,
Ecel1, Tasp1, Kcnq3, Abca12, Kcnt1, Klf4, Kifbp, Dyrk2, Scnn1b, Anks6, Dppa4, Cmtm7, Inpp5e, Gabrg2, Cited1, Tgfb2, Cdk5, Rufy3, Nup98, Sox6, Cited2, Dclre1b, Wdr91, Asxl1, Wnt2,
Pikfyve, Plod3, Grhl3, Unc79, Gprc5b, Fgfr2, Shh, Lgr5, Prdm12, Cxcl12, Dync1h1, Mospd3, Ncoa6, Cyp26a1, Cdsn, Yy1, Mex3b, F5, Bcl11b, Tor1aip1, Cavin1, Wnt5a, Fendrr, B4gat1, Glce,
H3f3a, Atp7a, Foxg1, Ripk4, Irf6, Lhx8, Hhip, Stxbp1, Akap6, Vamp5, Meg3, L3mbtl3, Rhbdf1, Tcf21, Bicc1, Safb, Adam17, Kif26b, Scn1a, Frrs1l, Slc35a3, Chd4, Cbx4, Tyr, Npepps,
Tfpi, Gbe1, Clip3, Nr1d2, Nosip, Ctnnbip1, Olig2, Scrib, Chrng, Foxc1, Kif1b, Lamp2, Dgat2, Erbb3, Tbc1d24, Hadha, Col5a2, Col2a1, Ptges3, Ctnna2, Gdnf, Mycbp2, Barx1, Ilk, Cyp4f39,
Proc, Nr3c1, Ube2l3, Vangl2, Kif2a, Robo1, Fezf1, Nek7, Slc7a7, Hesx1, Bmper, Ppm1g, Trio, Hikeshi, Atg12, Kcmf1, Rad23b, Fst, Pax9, Tctn3, Aebp1, Notch2, Synj1, Sema4c, Jph1,
Rab18, Sostdc1, Amer1, Mnx1, Bcl10, Dbx1, Celf4, Mef2c, Crb3, Foxf2, Mn1, Nedd4, Itgb2, Cdkn1c, Fat4, Slx4, Tbx18, Pax2, Ednra, Fubp1, Nrp2, Krt10, Ets1, Zfp516, Srrm4,
Zc4h2, Foxi3, Pknox1, Ptpn11, Mboat7, Tor1a, Fancd2, Tcf15, Fbln1, Pgap1, Foxd1, Nek8, Psmf1, Mcrip1, Dmrta2, Ywhae, Atxn1l, Hat1, Tbx5, Gskip, Jup, Lin28a, Brd2, Pkd1, Pdpk1,
Scd2, Stat3, Ptk7, Usp24, Runx1t1, Slco2a1, Rfx3, Zfp503, Ada, Nmnat2, Jmjd6, Aff4, Sall2, Ubr4, Nalcn, Ece1, Bmp7, Rspo2, Phf6, Cdon, Larp7, Nrk, Tet2, Crppa, Slc35c1,
Ccdc47, Plagl1, Casp9
